Organism: Rattus norvegicus (genes given as human orthologs)
Source: Harmonizome dataset MoTrPAC Rat Endurance Exercise Training
Set type: tissue sample
Association: gene-tissue sample association by differential expression of gene across tissue samples
Measurement: gene expression by RNA-seq

High expression (108):
ISL1, NOX4, IL20RB, TCF21, GCK, IRX5, TBX5, DDIAS, MGST2, FAM167B, CAPS2, TMEM184A, BCL2L15, CASP8, DNAJC22, XPA, RAB11FIP1, FBXO24, FBXL8, SS18, ASB6, PPL, TMEM223, RFLNB, CCN6,
TRAF1, OSM, TBX10, GPX2, PMFBP1, DBF4, CHCHD10, SLC28A1, CCDC68, ANKRD27, GATC, MRPL52, DRAM2, KAZALD1, THBS4, SLC12A8, GRK5, OARD1, SFRP5, SLC12A7, SPATA21, AK7, FGF16, STAT5A, CLEC12B,
ACSM3, CDC50B, LSMEM2, L3HYPDH, PNPLA4, PAX8, NDE1, NCLN, TFPI2, RBM47, MKNK1, CENPT, ACE, IL1A, PRKCD, SLC4A2, NAGPA, PGLS, ZMYND15, SCNN1A, GYPC, MBD3, CDC42BPG, BUB1B, NIT2,
NFATC2, PLAAT5, SPAG8, PPP2CA, TRPV4, SYTL3, DSCC1, LYRM2, RMP64, POLR2J, LAMTOR3, SMAD3, GABRE, GPN2, PBXIP1, CENPQ, TASL, NFATC1, CENPO, THOC5, GPN3, DTX2, SMOC2, PARP4, XKR8,
LRATD2, SPATA17, DNASE1L1, GP1BA, KMT5C, CLDN20, FANK1, SCAND1

Low expression (127):
- GNAT2 (G protein subunit alpha transducin 2)
- GCH1 (GTP cyclohydrolase 1)
- ALOX15 (arachidonate 15-lipoxygenase)
- CASZ1 (castor zinc finger 1)
- TPH1 (tryptophan hydroxylase 1)
- TEX14 (testis expressed 14, intercellular bridge forming factor)
- VWA7 (von Willebrand factor A domain containing 7)
- TMPRSS9 (transmembrane serine protease 9)
- IMPG2 (interphotoreceptor matrix proteoglycan 2)
- TRPM1 (transient receptor potential cation channel subfamily M member 1)
- BCO1 (beta-carotene oxygenase 1)
- RERGL (RERG like)
- CNGB1 (cyclic nucleotide gated channel subunit beta 1)
- PLA2R1 (phospholipase A2 receptor 1)
- GFRA3 (GDNF family receptor alpha 3)
- TSPAN9 (tetraspanin 9)
- SPDEF (SAM pointed domain containing ETS transcription factor)
- ASMT (acetylserotonin O-methyltransferase)
- ARHGAP24 (Rho GTPase activating protein 24)
- CAMK2D (calcium/calmodulin dependent protein kinase II delta)
- GNB3 (G protein subunit beta 3)
- MLPH (melanophilin)
- CHRNB4 (cholinergic receptor nicotinic beta 4 subunit)
- SDC1 (syndecan 1)
- ESM1 (endothelial cell specific molecule 1)
- ATP2B4 (ATPase plasma membrane Ca2+ transporting 4)
- TRIM69 (tripartite motif containing 69)
- HPCAL1 (hippocalcin like 1)
- FOXD2 (forkhead box D2)
- ALDH1A3 (aldehyde dehydrogenase 1 family member A3)
- OAS2 (2'-5'-oligoadenylate synthetase 2)
- TTC32 (tetratricopeptide repeat domain 32)
- GGN (gametogenetin)
- FRK (fyn related Src family tyrosine kinase)
- TRIB3 (tribbles pseudokinase 3)
- CBLN3 (cerebellin 3 precursor)
- MAB21L1 (mab-21 like 1)
- NR2F2 (nuclear receptor subfamily 2 group F member 2)
- GABRR1 (gamma-aminobutyric acid type A receptor subunit rho1)
- TMEM102 (transmembrane protein 102)
- ROM1 (retinal outer segment membrane protein 1)
- PPEF2 (protein phosphatase with EF-hand domain 2)
- SLC24A1 (solute carrier family 24 member 1)
- PALLD (palladin, cytoskeletal associated protein)
- COL10A1 (collagen type X alpha 1 chain)
- ATP8B1 (ATPase phospholipid transporting 8B1)
- GATA5 (GATA binding protein 5)
- FSD2 (fibronectin type III and SPRY domain containing 2)
- ILF3 (interleukin enhancer binding factor 3)
- KIF19 (kinesin family member 19)
- IGSF9 (immunoglobulin superfamily member 9)
- TTC6 (tetratricopeptide repeat domain 6)
- MYO1C (myosin IC)
- SCN7A (sodium voltage-gated channel alpha subunit 7)
- KRT1 (keratin 1)
- GPRC5A (G protein-coupled receptor class C group 5 member A)
- ELF2 (E74 like ETS transcription factor 2)
- APRT (adenine phosphoribosyltransferase)
- PLBD1 (phospholipase B domain containing 1)
- RGS18 (regulator of G protein signaling 18)
- KPNA2 (karyopherin subunit alpha 2)
- DDC (dopa decarboxylase)
- TIMELESS (timeless circadian regulator)
- FBXL7 (F-box and leucine rich repeat protein 7)
- LLGL2 (LLGL scribble cell polarity complex component 2)
- SYT9 (synaptotagmin 9)
- MAP3K6 (mitogen-activated protein kinase kinase kinase 6)
- MOCOS (molybdenum cofactor sulfurase)
- IRX2 (iroquois homeobox 2)
- NPR3 (natriuretic peptide receptor 3)
- BCL3 (BCL3 transcription coactivator)
- EYA2 (EYA transcriptional coactivator and phosphatase 2)
- RORC (RAR related orphan receptor C)
- MBOAT1 (membrane bound glycerophospholipid O-acyltransferase 1)
- MET (MET proto-oncogene, receptor tyrosine kinase)
- IL2RB (interleukin 2 receptor subunit beta)
- PLCB4 (phospholipase C beta 4)
- BACE2 (beta-secretase 2)
- NYX (nyctalopin)
- KATNIP (katanin interacting protein)
- MLKL (mixed lineage kinase domain like pseudokinase)
- SH2D4B (SH2 domain containing 4B)
- EXPH5 (exophilin 5)
- NAA35 (N-alpha-acetyltransferase 35, NatC auxiliary subunit)
- CATSPERE (catsper channel auxiliary subunit epsilon)
- FGF7 (fibroblast growth factor 7)
- RPGRIP1 (RPGR interacting protein 1)
- IFRD2 (interferon related developmental regulator 2)
- GIMAP5 (GTPase, IMAP family member 5)
- ATP7B (ATPase copper transporting beta)
- GIMAP7 (GTPase, IMAP family member 7)
- MS4A4A (membrane spanning 4-domains A4A)
- CDC73 (cell division cycle 73)
- TLR8 (toll like receptor 8)
- LGALS13 (galectin 13)
- CREM (cAMP responsive element modulator)
- PAPPA2 (pappalysin 2)
- CDC25A (cell division cycle 25A)
- NTHL1 (nth like DNA glycosylase 1)
- TRIM25 (tripartite motif containing 25)
- CBLN1 (cerebellin 1 precursor)
- KCTD10 (potassium channel tetramerization domain containing 10)
- KDM3A (lysine demethylase 3A)
- TNFRSF1B (TNF receptor superfamily member 1B)
- LRRC8E (leucine rich repeat containing 8 VRAC subunit E)
- DQX1 (DEAQ-box RNA dependent ATPase 1)
- MAT2A (methionine adenosyltransferase 2A)
- ALDH8A1 (aldehyde dehydrogenase 8 family member A1)
- LPIN3 (lipin 3)
- CYTL1 (cytokine like 1)
- KRT23 (keratin 23)
- ZPBP2 (zona pellucida binding protein 2)
- CDCA4 (cell division cycle associated 4)
- WASHC3 (WASH complex subunit 3)
- INSRR (insulin receptor related receptor)
- HSPB7 (heat shock protein family B (small) member 7)
- EFCAB14 (EF-hand calcium binding domain 14)
- RBM41 (RNA binding motif protein 41)
- LRP2 (LDL receptor related protein 2)
- GOLGA3 (golgin A3)
- RSRC2 (arginine and serine rich coiled-coil 2)
- RFTN1 (raftlin, lipid raft linker 1)
- COL8A1 (collagen type VIII alpha 1 chain)
- MYLK (myosin light chain kinase)
- RNF111 (ring finger protein 111)
- HS3ST6 (heparan sulfate-glucosamine 3-sulfotransferase 6)
- ETF1 (eukaryotic translation termination factor 1)

Set: t52-hippocampus_male_8w
rat tissue sample identified by [tissue]_[sex]_[age in weeks] (Molecular Transducers of Physical Activity Consortium)
